# NHLH2 (nescient helix-loop-helix 2)

Organism: Homo sapiens
Source: ChEA3 tissue library, prostate
Content: genes co-expressed with the factor in samples of this tissue

Co-expressed genes (300):
NHLH1, SPMIP3, MIX23P3, SCN5A, FAM194C, RPS21P1, MTND5P24, IQCF1, RP11-136C24.3, CCR9, OR2L5, LEFTY1, AC006994.3, CTA-253N17.1, MTCO2P16, MTND5P14, MTATP6P16, BTNL10P, AGPS-DT, MTCO2P17, MTCO3P17, ABCG8, MTATP6P17, FUCA1P1, AC009303.3,
PPP2R2DP1, RP5-1087E8.2, PGAM1P4, RP11-690I21.1, FAM228A, COX6CP14, IL19, AC074117.13, RP11-537E18.1, MTND5P35, RPL34P6, AC094019.4, MTND5P18, RP11-586E1.1, SEC13P1, UBBP2, PDCL3P6, AC009336.19, NTSR2, POLHP1, MTATP6P26, AC073410.1, RP11-173A6.2, RIIAD1, AC104306.1,
BOLL, RP4-775D17.1, AC110754.3, RPL23AP36, RP11-739N20.3, AC018867.1, ASS1P2, RPL5P7, OR2L3, AC108032.1, RPS29P6, GLULP6, ARPC3P2, AC016717.1, OR2M4, RP11-479F13.1, RP11-107G24.3, AC092162.2, MTCO1P54, RP11-393M18.5, LYZL4, AC007559.1, PHB1P11, RP3-435K13.1, RP11-548N1.1,
MTND3P5, SLAMF6P1, RP11-341N2.5, RP11-88L20.1, PCED1CP, CFAP141, DYNLT3P2, RPL23AP92, GHC-210E9.2, CTD-2342N23.2, MTND3P2, RP11-136C24.1, ATP6V0E1P2, EEF1B2P7, RP11-6C10.1, AC068135.1, C2orf66, CTD-2272D18.2, MTCO3P43, AC083855.5, OR2L9P, AC074290.1, AC073415.2, MTND4P26, AC093162.3,
ECEL1P1, SULT6B1, RDH8, SNRPFP4, RP11-815I22.1, RP11-32P22.1, RP11-423F24.3, AC098828.3, FDPSP1, MTND4LP14, NDUFA3P3, SETP9, AC066692.3, AC114760.1, PTGES3P2, AK2P2, RP11-564A8.8, RP4-612B18.1, ECEL1P2, KRT18P52, MTND6P24, DPPA3P1, OSTCP2, OR2T8, RP11-395P16.1,
AC007279.2, RPL21P32, RPL18AP7, UQCRBP2, KB-1592A4.16, AC017078.1, RP11-466F5.4, TAF13P2, RP11-134C1.1, UBE2FP1, RP11-68I18.2, AC105402.2, TMSB10P1, NPM1P48, CDKL4, OR2AK2, AC073069.2, AC005539.2, RPSAP22, CCR3, MTCO1P17, SLC22A13, AC108463.2, AC013399.3, RP11-426K3.1,
LCE5A, RPL23AP60, AKR7A2P1, AC010150.1, AC064836.3, NRBF2P2, RP11-488L18.6, HNRNPA1P47, RP11-365O16.5, KRABD1, KRT18P17, RP11-27M5.1, RP11-466F5.3, NXPH2, AC068042.1, TGIF2P1, AC008171.1, OR2T32P, SETP8, OR7E28P, MTND3P17, AC009477.7, RP11-311B14.1, RP5-926E3.1, HOXD4,
RP11-46A10.8, LIMS4, FOXE3, AC105402.3, RP11-565J7.1, CHCHD2P5, AC109829.1, OR2L1P, OR7E121P, RP13-1056D16.2, RP11-287D1.3, SAP18P3, RP11-439E19.6, CALHM1, AC092798.2, RP4-800M22.4, FCRL4, GMCL1P2, ENTR1P2, RP11-562I5.2, MTND5P30, SULT1C2P2, ESPNL, AC069154.4, ADCY10,
CYCSP10, MYL6BP1, ADGRF3, OR2L8, CPO, MTCO1P21, SNX18P4, AC121251.1, LYG2, CATSPERT, RP11-55K22.2, VWC2L, RP11-291L19.1, RPS7P3, HDAC1P2, SLC22A14, GS1-304P7.2, RP11-363I22.3, KRT8P15, MTND5P21, FO538757.2, RP4-631H13.4, RP11-488L18.3, AC140076.1, RP11-277B15.1,
AC006461.2, OR2L6P, AC007256.5, RP11-46A10.6, AC092664.1, LYARP1, AC090945.1, RPS15AP12, HOXD3, NBPF5P, VSX1, CTA-215D11.4, BANF1P4, RP11-512G4.1, PP2D1, AC079248.1, TPMTP2, SP9, RP11-760D2.13, NECAP1P2, RP11-349N19.2, KRT18P39, PLGLA, MAP3K19, LDHAP2,
RP11-267J23.1, GPR75-ASB3, AL132640.1, FTH1P3, AC017083.2, CHRNA1, DUTP6, PDC, MAP10, RPL21P33, RP11-448G4.2, SPATA45, EMX1, GPR55, CXCR2P1, KLHDC8A, UBE2D3P2, PJVK, M1AP, AC006994.1, ARSF, GPA33, RP11-1029M24.4, RGS18, AC092641.2,
CHRND, CYCSP4, ICOS, AC007389.1, AADACL3, EEF1A1P32, RP5-934G17.6, ATP5MC2P3, GPR62, SCTR, RPSAP18, CLK3P2, HMGB1P27, DUSP5P1, RP11-629F19.1, CIMIP6, CLEC4F, ADORA2BP1, HSD3BP2, USP29, FTOP1, SMARCE1P6, WDR64, SPATA46, LRRC3B
